# PMC2976847__F1

Organism: Homo sapiens
Source: Harmonizome dataset PFOCR Pathway Figure Associations 2023
Set type: pathway

Cytokines, hormones or growth factors that activate Stat5 (Pathway Figure Optical Character Recognition, )

Genes (10):
BAD, EGF, EPO, EPOR, IL21, JAK2, OSM, STAT5A, STAT5B, TPO

Study: PMC2976847
Link: https://pfocr.wikipathways.org/figures/PMC2976847__F1.html
